HAP1 (Hap1p)
Saccharomyces cerevisiae, TFLink, small- and large-scale evidence

Targets (528):
AAC1 AAH1 ACA1 ACC1 ACS2 ACT1 ADH1 ADI1 ADO1 ADR1 ADY2 AEP2 AHP1 AIM14 AIM2 AIM21 ALD6 ALO1 AMN1 ANB1 ANP1 APC1 APD1 AQR1 AQY1
ARE2 ASF1 ASK1 ATF2 ATG40 ATO2 ATO3 ATP1 AUA1 AVT4 BAG7 BDH1 BNA1 BNA2 BNI1 BSC1 BUD30 CAJ1 CAR1 CBF2 CCC2 CCW12 CCW22 CGR1 CIN1
CIN5 CIR2 CIT1 CKS1 CLD1 CLN3 COA2 COA6 COQ2 COR1 COS111 COX12 COX13 COX15 COX4 COX5A COX6 COX7 COX8 CRR1 CTR1 CTT1 CUE4 CUP1-1 CUP1-2
CUP9 CUZ1 CWP1 CWP2 CYB2 CYB5 CYC1 CYC3 CYC7 CYC8 CYT1 DAP1 DDR2 DEF1 DHR2 DIP5 DLD1 DPB11 DRE2 DSF1 DSF2 DUS1 ECM13 ECM22 ECM33
ECM4 EDC2 EEB1 EFT1 EHT1 ELP4 ENA1 ENT2 ENV9 ERB1 ERG1 ERG10 ERG11 ERG12 ERG13 ERG2 ERG24 ERG25 ERG26 ERG27 ERG28 ERG3 ERG4 ERG5 ERG6
ERG8 ERG9 ERT1 ERV15 ESF2 ETT1 FAA1 FAA4 FAS1 FAS2 FCF2 FCY2 FET3 FET4 FIT2 FIT3 FMP40 FMP48 FRE1 FRE4 FRE6 FRS2 FTR1 FUI1 FZO1
GAC1 GAL2 GAP1 GAT1 GAT2 GEP3 GFD2 GIC2 GID8 GIP3 GIR2 GIS1 GLY1 GNP1 GPD2 GPI16 GPP2 GPT2 GRE1 GSH1 GTO3 GUP2 GUT2 GYP1 HAP1
HAP4 HAT2 HEM13 HFA1 HHF1 HMG1 HMG2 HMS1 HMX1 HNM1 HNT1 HOG1 HOR7 HPA2 HRK1 HSL7 HSP12 HSP26 HUG1 HXK2 HXT1 HXT10 HXT2 HXT3 HXT5
HXT6 HXT7 HYP2 ICS2 IDI1 IES6 IMD3 IME2 IMP4 INH1 IPT1 IRC19 IRC21 IRC4 ISA1 ISU1 IZH1 IZH4 JEN1 JJJ1 KNH1 KRE33 KTI12 LSB6 LSG1
LSM5 LSM7 LTV1 LUC7 LYS20 LYS21 LYS4 MAM3 MBR1 MCM3 MCM7 MCR1 MDG1 MDH3 MDJ1 MDM38 MDV1 MDY2 MES1 MET13 MGA1 MIC27 MIR1 MIX17 MLS1
MNN1 MNN2 MNN4 MOD5 MOT2 MOT3 MPC3 MPH1 MPP6 MRH4 MRS3 MSN2 MSR1 MTC7 MTH1 MVD1 MYO1 NCA3 NCE102 NCP1 NDE1 NDE2 NDL1 NHP2 NIP7
NOP12 NOP13 NOP16 NRG1 NRG2 NSG2 NUG1 NUP42 OAC1 OLE1 OSH7 OYE3 PAC1 PAD1 PAI3 PAR32 PCI8 PCK1 PCL2 PCL5 PDC6 PDE1 PDR1 PDR12 PDR15
PDR16 PDR5 PET9 PGA2 PHM7 PHO3 PHO81 PHO89 PIC2 PIR1 PIR3 PKH1 PLB1 PMP1 PMP3 PPX1 PRB1 PRE5 PRE7 PRM1 PRM7 PRP28 PRR2 PRX1 PRY3
PSP1 PTR2 PUF3 PUT1 PUT2 PUT4 PXR1 PYC1 PYK2 QCR10 QCR2 QCR6 QCR7 QCR9 RAD14 RAD16 RAM2 RCF2 RCO1 REG2 RGI2 RGS2 RIM4 RIP1 RIX7
RKI1 RMI1 RNH203 RNR2 ROD1 ROT2 ROX1 RPA34 RPL12A RPL15B RPL19A RPL23A RPL25 RPL30 RPL33A RPL33B RPL37A RPL37B RPL38 RPM2 RPS1A RPS1B RPS21A RPS26A RPS4A
RPS4B RPS7A RRB1 RRD1 RRP12 RRP14 RRP42 RSA3 RSB1 RSF2 RSM10 RSM28 RSM7 RSN1 RTN1 SAH1 SAM1 SAM2 SAR1 SAS10 SCM4 SCS7 SCT1 SDH1 SDL1
SDS23 SED1 SEG1 SFC1 SFK1 SGA1 SIL1 SIP4 SIT4 SKM1 SKS1 SLM4 SLP1 SLS1 SLX9 SMT3 SNA2 SND3 SNF11 SNQ2 SOD1 SOD2 SOH1 SOK2 SOL4
SOR1 SPO20 SPO24 SPO73 SPT16 SPT23 SPT8 SRB2 SRL1 SRP21 SRP40 SSF1 STL1 STM1 STP4 SUE1 SUN4 SUR1 SUR7 SUT2 SYO1 TBS1 TCB1 TDH2 TEC1
THO1 TIF3 TIM10 TIM13 TIM23 TIP1 TIP20 TLD1 TMA10 TMA17 TMA23 TMC1 TOS8 TPO1 TPO2 TPO4 TSA1 TSA2 TSL1 TUB2 TY1A-BR TY1A-JR1 TY1A-LR4 TY1B-BR TY1B-JR1
TYE7 TYW1 UBI4 UBP10 UBX6 UFO1 URA1 URA4 USV1 UTH1 UTP11 UTP21 UTP30 UTP8 UTR2 UTR4 UTR5 VHR1 VHR2 VHS1 VID24 VPS33 VPS54 WAR1 WTM1
XBP1 YAP1 YAP1802 YAP6 YAP7 YBP2 YDC1 YEH1 YGK3 YGP1 YHB1 YIH1 YIP5 YKT6 YME2 YNG1 YOR1 YPC1 YRF1-1 YRF1-2 YRF1-3 YRF1-5 YRF1-6 YTM1 YTP1
ZEO1 ZRG8 ZWF1
